Relations of Homo sapiens NUDT13 in MSigDB transcription factor motif sets, through Pathway Commons

NUDT13 has its expression controlled by FOXM1.